Organism: Homo sapiens
Source: Enrichr library Reactome 2022
Set type: genes taking part in a curated pathway
Resource: https://reactome.org/download-data

Genes (11):
- IKBKE (inhibitor of nuclear factor kappa B kinase subunit epsilon)
- IKBKG (inhibitor of nuclear factor kappa B kinase regulatory subunit gamma)
- NFKB2 (nuclear factor kappa B subunit 2)
- NFKBIA (NFKB inhibitor alpha)
- PIAS3 (protein inhibitor of activated STAT 3)
- PIAS4 (protein inhibitor of activated STAT 4)
- RELA (RELA proto-oncogene, NF-kB subunit)
- SUMO1 (small ubiquitin like modifier 1)
- SUMO2 (small ubiquitin like modifier 2)
- TOPORS (TOP1 binding arginine/serine rich protein, E3 ubiquitin ligase)
- UBE2I (ubiquitin conjugating enzyme E2 I)

Gene set: SUMOylation Of Immune Response Proteins R-HSA-4755510
